Organism: Homo sapiens
Source: miEAA, miRWalk GO mature

microRNAs (57):
- hsa-miR-380-5p
- hsa-miR-15a-5p
- hsa-miR-29b-3p
- hsa-miR-34a-5p
- hsa-miR-1285-3p
- hsa-miR-200c-3p
- hsa-miR-125a-5p
- hsa-miR-1262
- hsa-miR-19b-3p
- hsa-miR-485-5p
- hsa-miR-30b-3p
- hsa-miR-98-5p
- hsa-miR-150-5p
- hsa-miR-130b-3p
- hsa-miR-16-5p
- hsa-miR-612
- hsa-miR-10b-5p
- hsa-miR-484
- hsa-miR-30e-5p
- hsa-miR-222-3p
- hsa-let-7b-5p
- hsa-miR-30d-5p
- hsa-miR-17-5p
- hsa-miR-93-5p
- hsa-miR-124-3p
- hsa-miR-615-3p
- hsa-miR-335-5p
- hsa-miR-221-3p
- hsa-miR-183-5p
- hsa-miR-18a-3p
- hsa-miR-128-3p
- hsa-miR-320a-3p
- hsa-miR-454-3p
- hsa-miR-155-5p
- hsa-let-7f-2-3p
- hsa-miR-608
- hsa-miR-93-3p
- hsa-miR-324-3p
- hsa-miR-186-5p
- hsa-miR-214-3p
- hsa-miR-605-5p
- hsa-miR-504-5p
- hsa-miR-652-3p
- hsa-miR-192-5p
- hsa-miR-149-5p
- hsa-miR-193b-3p
- hsa-miR-324-5p
- hsa-miR-92a-3p
- hsa-miR-26b-5p
- hsa-miR-148b-3p
- hsa-miR-23a-3p
- hsa-miR-27a-3p
- hsa-miR-25-3p
- hsa-miR-125b-5p
- hsa-miR-30a-5p
- hsa-miR-331-3p
- hsa-miR-182-5p

microRNA set: GO0042149 cellular response to glucose starvation
